Organism: Gallus gallus
Source: miRDB v6.0
Method: targets predicted by MirTarget, scored from 50 to 100; a score above 80 is most likely real

Predicted targets, score 80 to 90 (26):
- ACTR8 (ARP8 actin-related protein 8 homolog)
- AHSA2 (AHA1, activator of heat shock 90kDa protein ATPase homolog 2)
- AMMECR1L (AMMECR1 like)
- C6orf62 (C6orf62 homolog)
- CLNK (cytokine dependent hematopoietic cell linker)
- CPEB3 (cytoplasmic polyadenylation element binding protein 3)
- CYP26A1 (cytochrome P450 family 26 subfamily A member 1)
- CYRIA (CYFIP related Rac1 interactor A)
- DCUN1D1 (defective in cullin neddylation 1 domain containing 1)
- DNAJB11 (DnaJ heat shock protein family (Hsp40) member B11)
- FECH (ferrochelatase)
- HBS1L (HBS1 like translational GTPase)
- HIVEP2 (HIVEP zinc finger 2)
- INPP4B (inositol polyphosphate-4-phosphatase type II B)
- KIF3B (kinesin family member 3B)
- KPNA4 (karyopherin subunit alpha 4)
- LRP2 (LDL receptor related protein 2)
- PAFAH1B1 (platelet activating factor acetylhydrolase 1b regulatory subunit 1)
- PAPLN (papilin, proteoglycan like sulfated glycoprotein)
- PARP1 (poly(ADP-ribose) polymerase 1)
- PDE12 (phosphodiesterase 12)
- RASEF (RAS and EF-hand domain containing)
- RBBP5 (RB binding protein 5, histone lysine methyltransferase complex subunit)
- SIK1 (salt inducible kinase 1)
- SLC25A36 (solute carrier family 25 member 36)
- SUZ12 (SUZ12 polycomb repressive complex 2 subunit)

Predicted targets, score 90 to 100 (6):
- ARL6 (ADP ribosylation factor like GTPase 6)
- TNFRSF1B (TNF receptor superfamily member 1B)
- RBM12B (RNA binding motif protein 12B)
- CALM2 (calmodulin 2)
- PPTC7 (PTC7 protein phosphatase homolog)
- CCDC6 (coiled-coil domain containing 6)

Transcript models since retired from RefSeq, score 80 or more (14):
XM_015287355, XM_015296394, XM_015288398, XM_015289820, XM_015273318, XM_015278214, XM_015277954, XM_015278302, XM_015288854, XM_015281477, XM_015288839, XM_015291632, XM_004937626, XM_004942764

microRNA: gga-miR-7462-5p
